ZNF302 (zinc finger protein 302)
Homo sapiens, ChEA3 tissue library, brain

Content: genes co-expressed with the factor in samples of this tissue

Co-expressed genes (300):
BTN3A2 RPS6KA6 TNFSF13B KCNJ15 WASF2 PLEKHA3 LRRC69 KCNJ3 FGF23 KCNJ2 CNNM2 PRRG3 RP1-69B13.2 NANOGP2 GDPGP1 AC005559.3 LRRC52 KLLN RPSAP48 RPL7AP61 SPG7 SP100 PAQR5 ATAD3C GBP1P1
RP11-38O23.4 RP11-703I16.3 GMFB NCALD LCMT2 PDGFA NEUROD2 SHOX VN1R8P NABP1 MAFF RAB12 NPM1P40 CD47 SINHCAFP3 CICP13 NEDD4L LPAR4 CADM1 HEPACAM DAW1 SPATA31D2P USP8 AC067940.1 SLITRK5
CYP3A5 IRF2BPL PRR9 AC115115.4 CTD-2062F14.2 MUC2 SLC25A48 BTBD9 ITGAX MARVELD2 PCDHGA10 CXCL14 ZNF121 PAQR7 GAGE2E BROX RUNX3 AQP10 NEUROD1 OR7E163P MTND6P15 DNMT3A CFAP251 STAG2 CHST5
HLA-DQA1 FOXP1 PPM1N PPP1R3A HS3ST1 HM190170.1 RXFP4 SLITRK4 WIPF2 RP11-354K4.1 MS4A2 AC002429.5 NAMPTP2 RP11-346E8.1 SAXO1 RPL23AP48 PABPN1L AC006509.7 RCC2P1 PGM5P2 AMFR FOXB2 ZNG1C BMPR1B EI24
FFAR2 WNT2B GPM6A RNF150 MYO10 COL6A4P1 FOXH1 EGFL6 RPL21P43 LA16C-60G3.8 RP5-964H19.2 ZNF414 ANKRD20A1 HSPA4 BLTP3A SULT1A1 GPR85 ANKRD20A2P RP11-68D16.2 SOHLH1 C10orf62 BAP1 RP11-208C17.4 RP11-1J11.1 PCNX2
MRPL50P1 MAVS ANKRD26P3 ZNF688 ADAMTSL3 AHI1 SCYL3 TPBG OSBPL6 CDC42SE1 OR2AT1P CT45A3 MSX1 ANKRD36B EMX2 AP1M1 SCAND2P SLC4A1 RP11-536C10.14 DOK2 MAGEB2 SPINK9 LRRC37A PARD6B RP3-455H14.1
DNASE2B HES7 ZBTB20 FEM1A AC073055.2 PRB4 RP11-441M10.1 APOOL DNASE1 RP11-113I24.1 CT476828.21 CT476828.5 RP11-638O6.1 GRAMD4P3 ECM1P2 CHST12 PSG2 DPPA4 C3orf80 RP11-747H12.4 NMD3 VDAC1P8 EMP2 YIPF4 LRAT
RNF168 RNPC3 CACNA1A DMAC1P1 ANKRD36C CPEB1 MSR1 SLC25A37 RDH10 C5orf63 SLITRK6 STK33P1 ZNF26 SHISA9 CAMTA1 BCDIN3D TTC28 TMEM238 PGBD4 RBM25 CBLN1 COLEC12 PNISR CDHR5 CEP290
RSPO3 FOXD4L5 AC008686.1 MAST4 AC010975.2 BPNT1 MLLT3 SCAND3 BP-2189O9.2 ANKRD18A LUC7L3 PTGIR PIAS2 RP11-147B8.1 ANKRD18CP RP3-399J4.1 DGKZP1 PCDHB17P FAM184B ANKRD26 FGF8 RP11-210K20.6 AVL9 GREM1 HNRNPA1P54
SYCP2 FADS3 GCM1 NKX3-1 PWP2 TMC5 CEP126 KIAA1328 PEAK1 RP11-72K17.2 GCC2 CCDC88A ZNF493 FLVCR1 ANKRD20A3P RP4-789D17.4 RCN2 TRIM72 USP27X DMRTB1 SPP2 ANKRD36 DYNC2I1 FAM228B MTHFD2P1
SULT1B1 PPARA FBXO33 TRIM13 ANKRD12 LYPD4 MAP7D2 RP11-20I23.3 RP11-195B21.3 CCDC144A CNOT6L IGHV3-21 CTC1 CCPG1 KAT7 NSRP1P1 CLDN11 MS4A6A C11orf52 RP11-536C10.3 MAP9 FGF12 SPTSSA CCDC144BP SENP7
CELF4 RP1-34L19.1 RP11-184C23.4 B4GALT1 NME7 CCDC144CP KRT17P1 ANKRD20A5P LIN52 ENKD1 DCUN1D3 ZNF557 ITSN2 BTBD7P1 MACC1 C12orf57 RIC3 OR6E1P STK3 LIPH TTC39B RP11-335E8.1 RP11-758N13.3 MYLK3 SIAE
